Myomatous neoplasm
Homo sapiens, Enrichr library DisGeNET

Set type: genes associated with a disease
Resource: https://www.disgenet.org

Genes (20):
CDC42, NFKB2, NFKB1, CDH13, CDKN2A, IGF1, SDF4, S100B, FH, NEDD9, DLK1, IGF2, TP53, MED12, PAX3, SCYL1, FOXO1, S100A1, BCL2, CETN1
